ELF4 human tf ARCHS4 coexpression
Homo sapiens, Enrichr library ARCHS4 TFs Coexp

Set type: genes whose expression correlates most with the named gene across public RNA-seq samples
Resource: http://amp.pharm.mssm.edu/archs4

Genes (299):
ADCY7, AC018755.18, LAPTM5, ARHGAP4, IL6R, CXCR1, CD4, SF1, CEACAM3, RELT, TMEM127, ANXA11, FGR, ATP2A3, CYBA, TFE3, LRRC25, NCF2, TLR4, SECTM1, DNM2, VSIR, DEF6, NFAM1, PTPN6,
PRKCD, TRANK1, CHMP4B, FBRS, REXO1, HCLS1, ARHGEF18, OGFR, ZBTB7B, LGALS9, RESF1, DOCK8, RASSF5, WAS, ARHGAP27, TNFRSF14, KDM6B, CDC42SE1, NOD2, PTPRJ, FOSL2, STK10, IL10RA, VAV1, NPM1P36,
SIGLEC9, PSD4, TRIM25, KLF13, MYO1F, CCR1, NBEAL2, ISY1-RAB43, ITGAL, NFKB2, SEPTIN9, MTND2P38, PSTPIP1, MAP3K11, RNF166, RPS6KA4, PKN1, SIPA1, ADAM8, PIK3R5, CYTH1, PTK2B, KDM2A, APBB1IP, FPR1,
FCGR3A, EVI2B, KCNQ1, ARHGAP9, FYN, LITAF, AP5B1, RPF2, NLRC5, HLA-E, HK3, FAM78A, GIMAP8, RAB5C, TYROBP, ITGB2, FERMT3, RIN3, HCK, LBX2, ARAP1, DENND4B, ABCA7, PTAFR, ATXN1,
SUN2, ARHGDIA, PXN, MBOAT7, LILRA1, RAC2, MAPKAPK2, ALOX5, CTSS, TYK2, SPI1, CYTH4, SLC12A9, TRAPPC14, EHD1, THEMIS2, PREX1, ARHGAP30, NCKAP1L, RP11-332L8.1, RARA, GPSM3, RASGRP2, LRCH4, CEBPB,
PIK3CD, HLA-B, FMNL1, KHNYN, PLCB2, GRK2, SBNO2, LCP2, CFP, LYN, HLA-C, BCL3, TRAPPC10, RAPGEF1, BATF, ZNF710, ADGRE5, ABTB1, SHKBP1, MED15, CLCF1, NADK, PPIAP16, EHBP1L1, AQP9,
STK4, STAT6, MAP3K3, MOB3A, LILRB2, SLC35A4, SH3BP1, MCL1, AOAH, CTDSP1, STX11, ARRB2, R3HDM4, PPP6R1, CTDSP2, RAB35, PPP1R9B, WDR1, CSK, RHOG, AKNA, VASP, RP11-297B17.2, PPP1R18, PITPNB,
STK40, RPL21P50, PBX2, NCF4, DIAPH1, MPEG1, ICAM3, MGAT1, TLR8, ZDHHC18, TMC6, ARHGEF1, TNFRSF1A, DENND1C, WIPF1, TAP2, RNF19B, MAN2B1, HLA-A, NRROS, TGFB1, UPF1, CRTC2, ATG16L2, LRP10,
ZRANB1, MSN, GRK6, SLC6A6, ERN1, MLLT6, RAB43, SEC24B, SIRPB2, DOK3, PET117, TNIP1, MYH9, SMCR8, SH3BP2, TEP1, MYO1G, ZNF335, CSF2RB, GNB2, UBE2Q1, RASAL3, ZYX, RP11-451M19.2, FURIN,
IL15RA, C19orf38, CCDC88B, FGD3, UNC13D, RNPEPL1, TLR2, TAP1, IMPDH1, CHST11, NCF1, MAN2B2, LCP1, COTL1, PACS1, GRN, ADGRG3, EML3, TICAM1, NCF1C, PLEKHO2, UBA7, PIM3, GMIP, TNFAIP2,
SIGLEC5, TAGLN2, RPL23AP90, C5AR1, DPEP2, IL17RA, TRBV5-1, ARHGEF2, APH1A, PARVG, GRB2, OSCAR, LSP1, BTN3A3, ITGAX, NCF1B, MYD88, CXorf38, DOCK2, IRF7, LILRB3, RASSF2, CD300LB, RASGRP4, TCIRG1,
TLN1, PPM1M, GBP2, UBALD2, TREM1, RPS6KA1, CORO1A, TNFRSF1B, XPO6, GS1-531I17.3, ARHGAP45, LASP1, SMAP2, GNAI2, ITGAM, EFHD2, TYMP, PRMT2IP, STXBP2, RUNX3, JADE2, AXIN1, PILRA, MYO9B
